LINC01600 (Homo sapiens): relations recorded in curated interaction databases

LINC01600 interacts with HNRNPH1 (BioGRID) [PMID 26760575]; IDE (BioGRID) [PMID 33961781].